Goldmann-Favre syndrome
Homo sapiens, Enrichr library Rare Diseases AutoRIF Gene Lists

Set type: genes associated with a disease
Resource: https://amp.pharm.mssm.edu/geneshot/

Genes (43):
VEGFA, KY, MITF, CRB1, GRK7, CNGA3, RGS9BP, THRB, RPE, AIPL1, NR1D1, POLE, RPGR, CCS, KCNV2, NR2E1, KARS1, ERG, CACNA1F, KCNJ13, CNGB3, RHO, NANOG, PCNA, FAS,
CASP3, GRK1, NRL, PAX6, NR2C1, MKI67, COL11A1, RGS9, NYX, TULP1, RP1, RPE65, TG, NR2E3, COL2A1, CRX, GUCY2D, PABPN1
